# Distomatosis

Organism: Homo sapiens
Source: Enrichr library Rare Diseases GeneRIF ARCHS4 Predictions
Set type: genes associated with a disease
Resource: https://www.ncbi.nlm.nih.gov/gene/about-generif

Genes (200):
LILRB1, IL10RA, OAS2, NCF2, NPL, CCRL2, ZC3H12A, BCL3, STX11, CD4, IL1RN, FTL, SLC43A2, ARHGAP31, SLC15A3, LILRB2, TRIP10, CTSL, RAB7B, PSAP, AQP9, LHFPL2, CH507-9B2.1, MAN2B1, CTSH,
EHD1, WDR1, PIM3, ATF5, DUSP5, INSIG1, IL4R, PTPN1, DHX58, TNFRSF14, CTSD, GRAMD1A, SOCS3, CTSZ, GAK, FURIN, SIGLEC9, SOD2, ACOD1, CD14, TNIP1, PI4K2B, FOLR2, PTGS2, MVP,
OASL, NFKB2, CTSB, LITAF, ITGAX, LILRB5, IFI30, EHBP1L1, ELL, CCR5, RAB5C, LAMP1, STAB1, SLAMF1, CLCF1, NFKBIE, IRF5, C1QA, TMBIM1, OSCAR, GRINA, ZDHHC5, GNAI2, EMILIN2, UNC93B1,
TOM1, OGFR, NOD2, SDF4, MSC, KMO, LYN, PLEKHM2, IL15RA, PILRA, CSF1R, RAPGEF1, ZNFX1, PARP12, LAP3, ADORA2A, DRAM1, ARHGEF11, LAPTM5, PIK3R5, CXCL16, NIPAL4, PLAUR, LGALS9, PIK3AP1,
CHMP4B, ICAM1, GAA, CD163, IER3, ABCD1, CCL3, MAPKAPK2, LGMN, MMP19, GRN, GBP1, TNFSF9, RAB35, LILRB4, SLC2A6, SQOR, MAP2K3, IL1B, SIGLEC1, TRIM25, LACTB, LRP10, ARAP1, CCR1,
SOCS1, MGAT1, TLR2, TCIRG1, FCGRT, GBP2, TNFRSF1B, TYMP, ELF4, RAB20, MYO9B, KCNN4, FLVCR2, C1QC, CREG1, IFIT3, CXCL3, ARHGEF2, RNF19B, SERPINB2, PRKCD, PML, C3AR1, NINJ1, RIPK1,
SPHK1, RHOG, ACSL1, MOB3C, HLA-A, RELB, EHD4, FOSL2, PFKFB3, CD274, VASP, PLEKHO1, SBNO2, NUCB1, TICAM1, SLAMF7, IL27, PARP10, TRAF1, STK40, TAP1, GM2A, NFKB1, METRNL, GPR132,
AMPD3, USP12, PLEKHO2, ADPRH, TNFAIP2, GPR84, IFNGR2, HELZ2, SPSB1, CEBPB, IFIH1, AP5B1, TNF, CCL3L3, ISY1-RAB43, PPP1R18, SRC, TMEM127, SIRPA, CD68, N4BP1, CD40, IRAK2, HCK, CASP5
